Relations of Homo sapiens FHL2 in MSigDB transcription factor motif sets, through Pathway Commons

FHL2 has its expression controlled by FOXF2; FOXJ1; GATA1; GTF2A1; GTF2A2; NFE2L1; SRF [PMID 17975004]; TBP.